# Trichorhinophalangeal syndrome type 1

Organism: Homo sapiens
Source: Enrichr library Rare Diseases AutoRIF ARCHS4 Predictions
Set type: genes associated with a disease
Resource: https://amp.pharm.mssm.edu/geneshot/

Genes (200):
CDSN, SBSN, CELSR2, ATRN, LCE1F, ITGAV, RALGAPB, GPR107, ARF3, MTURN, DNAJB2, TRIM2, CTNNA1, CAMSAP2, MOBP, CLTC, SERPINB12, IDS, ITPKB, NFE2L1, DCTN1, MINK1, ANK2, ARFGEF2, CTNND1,
HR, PKP1, ALOX12B, ABCA2, LYNX1, TOM1L2, DLG1, CARNS1, LY6G6C, KRT6A, ARHGEF12, GJB6, KPRP, PLP1, LCE6A, HUWE1, ERBIN, LORICRIN, KRT6B, GAS7, QKI, FMNL2, PPP3R1, CPEB2, SPTBN1,
WFDC5, MYO5A, HECTD4, TYR, SLC1A2, NACC2, ADD1, DSC3, KRT16, ARHGAP21, LMTK2, TAOK1, MPRIP, BLTP2, LPAR1, AK5, NDRG1, OPALIN, KRT1, DAB2IP, MAP4, AFF4, ITPK1, LCE2B, SCARB2,
MAG, SEPTIN4, PEX5L, DST, LCE2D, CLIP2, NECTIN1, KLK7, SECISBP2L, TANC1, ZBTB18, PRRC2B, CALML5, PCDHGC5, NF1, SASH1, FAM168A, KIF13A, TMOD2, SPAG9, MED13L, TMTC2, FGF1, KIF1B, IVL,
FLG, CDC42BPB, GBF1, TWF1, ARHGEF11, NFIX, DSG1, SFN, GPR37, IFFO2, THRA, GPRC5B, TPPP, ERMN, KPLCE, MAP6D1, SPTAN1, CERS3, ATN1, TRIO, TJP1, LCE2A, RNF169, RAPGEF5, APP,
ADGRB2, NDST1, CNP, LGI3, FAM168B, PPP2R2C, ZHX3, DOCK1, S100A7, GNB1, ZDHHC5, PTPRK, CNOT12, TMEM144, PERP, CDK18, TIMP2, ENDOD1, PKP4, DSP, ABR, PTPN11, RALGDS, NOTCH2, CTC-518B2.8,
PLEKHB1, GJB2, USP22, AMER2, WNK1, TMEM235, SORT1, PSD3, KRT14, ARHGAP35, MTSS2, PLEKHH1, SCRN1, DYNC1H1, HTT, RAB5B, PAFAH1B1, BCL2L2, ABCA12, PCDHGC3, KIF5B, TANC2, MACF1, CASP14, MLANA,
POF1B, DOCK9, KRTDAP, LYPD3, FMN1, ARHGEF37, PRNP, VPS13D, ARHGEF4, ATP9A, MTCL2, DAAM2, LCE2C, LCE1C, DIP2B, NUMA1, WDFY3, CORO2B, SKI, PGLYRP3, BMPR2, EXOC6B, SEPTIN8, PANK3, HIPK2
